Organism: Caenorhabditis elegans
Source: WormEnrichr library Coexpression Predicted GO Biological Process 2018
Set type: genes predicted for the term from their co-expression with genes already linked to it

Genes (180):
tbc-3, swt-1, Y32F6A.5, hgo-1, ttm-2, sgn-1, prx-13, ttm-5, zipt-16, C18B2.4, prk-1, nmgp-1, twk-5, mls-1, asp-5, skat-1, sma-10, mdl-1, asm-3, lfe-2, lgc-44, Y51A2D.13, fbp-1, cdr-2, cyp-34A8,
srdh-1, C26C6.9, qdpr-1, cyp-33C4, srp-6, aqp-4, xbp-1, nhr-8, mboa-2, maoc-1, kqt-2, kgb-2, tmem-135, cgt-3, cyp-35A2, clc-1, cpr-9, gpd-3, lipl-5, cyp-33C9, cav-2, zipt-2.1, hpd-1, aex-1, clec-82,
Y105C5A.24, abhd-5.1, abhd-3.1, F41E7.2, acox-1.6, F25E2.3, cbl-1, sulp-8, F26A3.4, slc-17.6, K12H4.7, coq-1, C26B9.5, F56F10.1, clec-52, C55A6.7, ctl-2, cyp-37B1, ctns-1, ets-4, slc-9B.2, K08D8.5, pgm-1, jun-1, mdh-1,
F43C11.7, glc-1, ctsa-1.2, cpr-6, prx-6, nlp-40, gba-1, R07E3.4, cth-2, F35C8.5, mak-1, bas-1, gba-4, hizr-1, pgp-11, F59F5.3, clec-7, swt-6, Y40H7A.10, F49E12.10, cnnm-2, aagr-2, atf-4, slc-25A29, cyp-34A9,
cln-3.1, nuc-1, pfut-1, cdf-2, Y7A5A.1, D2030.2, plpp-1.2, K07E3.4, pbo-4, asp-14, cyp-33E2, W02B12.1, Y47G6A.5, fshr-1, acl-12, F09G2.1, R09F10.1, kynu-1, prx-5, lgmn-1, psd-1, ets-9, nmrk-1, cyp-33C7, sek-4,
clhm-1, asp-4, ftn-1, asp-3, cogc-6, spp-2, F14B6.6, F09E5.3, gcp-2.1, gpdh-2, acl-7, spp-5, C17C3.1, natc-2, nas-5, clec-71, ZK550.6, hlh-13, fat-2, sek-6, cup-16, rml-1, crp-1, dhs-21, spp-1,
F35F10.1, smf-3, hacl-1, fat-6, nspg-6, lpin-1, aagr-1, cat-4, gpx-5, pyk-2, vps-25, nhr-69, nekl-2, gpa-17, R07B7.9, sptl-1, lec-8, lin-18, gst-42, fat-5, pah-1, lipl-4, Y51B9A.9, cyp-34A5, dhs-28,
ctl-1, srp-8, asm-2, nstp-10, Y4C6B.2

Gene set: phosphate-containing compound metabolic process (GO:0006796)
